Organism: Arabidopsis thaliana
Source: Gene Ontology annotations
Aspect: biological process
Evidence codes: IEA electronic annotation

Genes annotated directly: involved in, IEA (61):
AT1G15530, AT1G24650, AT1G70110, AT1G70130, AT2G01820, AT2G23950, AT2G29220, AT2G29250, AT2G43690, AT2G43700, AT3G08870, AT3G23750, AT3G45330, AT3G45390, AT3G45410, AT3G45420, AT3G45430, AT3G45440, AT3G46760, AT3G53810, AT3G55550, AT3G59730, AT3G59740, AT3G59750, AT4G02410,
AT4G02420, AT4G04960, AT4G28350, AT4G29050, AT5G10290, AT5G49760, AT5G49770, AT5G59260, AT5G59270, AT5G60270, AT5G60280, AT5G60310, AT5G60320, AT5G63710, AT5G65240, BAK1, BRL2, FLS2, HLECRK, LecRK-I.9, LECRKA4.1, LECRKA4.2, LECRKA4.3, NIK1, NIK2,
NIK3, PR5K, RK2, RK3, RLK, SARK, SERK1, SERK2, SERK4, SERK5, TMK1

GO term: cell surface receptor protein serine/threonine kinase signaling pathway
The series of molecular signals initiated by an extracellular ligand binding to a receptor on the surface of the target cell where the receptor possesses serine/threonine kinase activity, and ending with the regulation of a downstream cellular process, e.g. transcription.
Identifier: GO:0007178
Synonyms: transmembrane receptor protein serine/threonine kinase signalling pathway
Parent terms: is a enzyme-linked receptor protein signaling pathway
